positive regulation of pyroptotic inflammatory response
Sus scrofa, Gene Ontology annotations

Any process that increases the frequency, rate or extent of a pyroptotic inflammatory response.

Identifier: GO:0140639
Parent terms: is a positive regulation of inflammatory response
Regulates: positively regulates pyroptotic inflammatory response
Aspect: biological process
Evidence codes: IEA electronic annotation

Genes annotated directly: involved in, IEA (6):
- CASP3 (caspase 3)
- GBP1 (guanylate binding protein 1)
- TRAF1 (TNF receptor associated factor 1)
- TRAF2 (TNF receptor associated factor 2)
- ZDHHC5 (zinc finger DHHC-type palmitoyltransferase 5)
- ZDHHC9 (zinc finger DHHC-type palmitoyltransferase 9)
